# TG(20:3(5Z,8Z,11Z)/20:2n6/22:2(13Z,16Z))

Organism: Homo sapiens
Source: Harmonizome dataset HMDB Metabolites of Enzymes
Set type: metabolite
Association: protein-metabolite associations by manual literature curation
Measurement: association by literature curation

Genes (34):
APOA1 APOA4 APOA5 APOB APOC3 APOE CD36 CEL CES1 CETP CPT1A CPT1B CPT2 DGAT1 DGAT2 LIPA LIPC LIPE LIPF LIPG LPL MGLL MOGAT1 MOGAT2 MOGAT3
MTTP P4HB PLB1 PNLIP PNLIPRP1 PNLIPRP2 PNPLA3 PNPLA4 SLC27A1

Link: http://www.hmdb.ca/metabolites/HMDB51183
